# chemorepulsion involved in postnatal olfactory bulb interneuron migration

Organism: Sus scrofa
Source: Gene Ontology annotations
Aspect: biological process
Evidence codes: IEA electronic annotation

The creation and reception of signals that repel olfactory bulb interneurons from the subventricular zone as a component process in tangential migration.

Genes annotated directly (2):
- ROBO1 (roundabout guidance receptor 1): involved in, IEA
- SLIT2 (slit guidance ligand 2): involved in, IEA

Identifier: GO:0021836
Synonyms: negative chemotaxis involved in postnatal olfactory bulb interneuron migration
Parent terms: is a negative chemotaxis; part of postnatal olfactory bulb interneuron migration
